# axon

Organism: Macaca mulatta
Source: Gene Ontology annotations
Aspect: cellular component
Evidence codes: IBA biological aspect of ancestor; IEA electronic annotation; ISS sequence or structural similarity

The long process of a neuron that conducts nerve impulses, usually away from the cell body to the terminals and varicosities, which are sites of storage and release of neurotransmitter.

Genes annotated directly (2):
- GABRD (gamma-aminobutyric acid type A receptor subunit delta): part of, IEA
- GDPD5 (glycerophosphodiester phosphodiesterase domain containing 5): part of, IEA

Genes annotated directly: located in, IEA (145):
- GAP43 (growth associated protein 43)
- MYH10 (myosin heavy chain 10)
- FZD3 (frizzled class receptor 3)
- TRPV2 (transient receptor potential cation channel subfamily V member 2)
- LOC708538 (survival motor neuron protein pseudogene)
- CNR1 (cannabinoid receptor 1)
- C4B (complement C4B (Chido/Rodgers blood group))
- TGFB2 (transforming growth factor beta 2)
- KCNK4 (potassium two pore domain channel subfamily K member 4)
- KCNA2 (potassium voltage-gated channel subfamily A member 2)
- FKBP15 (FKBP prolyl isomerase family member 15)
- PSEN1 (presenilin 1)
- CADM1 (cell adhesion molecule 1)
- TENM3 (teneurin transmembrane protein 3)
- LRP2 (LDL receptor related protein 2)
- PTPRS (protein tyrosine phosphatase receptor type S)
- DIP2B (disco interacting protein 2 homolog B)
- ATAT1 (alpha tubulin acetyltransferase 1)
- FXR1 (FMR1 autosomal homolog 1)
- SLC1A2 (solute carrier family 1 member 2)
- SLC38A1 (solute carrier family 38 member 1)
- KLHL24 (kelch like family member 24)
- ARL8B (ADP ribosylation factor like GTPase 8B)
- IGHMBP2 (immunoglobulin mu DNA binding protein 2)
- MACO1 (macoilin 1)
- TRIM46 (tripartite motif containing 46)
- NRN1L (neuritin 1 like)
- BIN1 (bridging integrator 1)
- CYP17A1 (cytochrome P450 family 17 subfamily A member 1)
- HOMER1 (homer scaffold protein 1)
- L1CAM (L1 cell adhesion molecule)
- TAOK2 (TAO kinase 2)
- SLC6A3 (solute carrier family 6 member 3)
- GAD1 (glutamate decarboxylase 1)
- MYO1D (myosin ID)
- MGLL (monoglyceride lipase)
- STX1A (syntaxin 1A)
- LRRK2 (leucine rich repeat kinase 2)
- OPRL1 (opioid related nociceptin receptor 1)
- DPYSL2 (dihydropyrimidinase like 2)
- MAP3K12 (mitogen-activated protein kinase kinase kinase 12)
- EPHB2 (EPH receptor B2)
- NCAM2 (neural cell adhesion molecule 2)
- WDFY3 (WD repeat and FYVE domain containing 3)
- NECAB2 (N-terminal EF-hand calcium binding protein 2)
- MYH14 (myosin heavy chain 14)
- SCN2B (sodium voltage-gated channel beta subunit 2)
- LPAR3 (lysophosphatidic acid receptor 3)
- KATNB1 (katanin regulatory subunit B1)
- NF1 (neurofibromin 1)
- HDAC6 (histone deacetylase 6)
- WDR47 (WD repeat domain 47)
- BACE1 (beta-secretase 1)
- GABRG2 (gamma-aminobutyric acid type A receptor subunit gamma2)
- SLC38A7 (solute carrier family 38 member 7)
- KCNAB2 (potassium voltage-gated channel subfamily A regulatory beta subunit 2)
- OPRD1 (opioid receptor delta 1)
- P2RX3 (purinergic receptor P2X 3)
- KCNA6 (potassium voltage-gated channel subfamily A member 6)
- KCNA1 (potassium voltage-gated channel subfamily A member 1)
- MAPT (microtubule associated protein tau)
- SARM1 (sterile alpha and TIR motif containing 1)
- PLXND1 (plexin D1)
- MUL1 (mitochondrial E3 ubiquitin protein ligase 1)
- NDEL1 (nudE neurodevelopment protein 1 like 1)
- PPT1 (palmitoyl-protein thioesterase 1)
- DHX36 (DEAH-box helicase 36)
- SYN1 (synapsin I)
- ATP1A3 (ATPase Na+/K+ transporting subunit alpha 3)
- HTR2A (5-hydroxytryptamine receptor 2A)
- SNCB (synuclein beta)
- SCN1B (sodium voltage-gated channel beta subunit 1)
- DSP (desmoplakin)
- CLDN11 (claudin 11)
- CALB1 (calbindin 1)
- GRM3 (glutamate metabotropic receptor 3)
- ABR (ABR activator of RhoGEF and GTPase)
- LOC721200 (complement C4-A)
- COBL (cordon-bleu WH2 repeat protein)
- ELAVL4 (ELAV like RNA binding protein 4)
- RIN3 (Ras and Rab interactor 3)
- ATP7A (ATPase copper transporting alpha)
- ALCAM (activated leukocyte cell adhesion molecule)
- SETX (senataxin)
- IL1RAPL1 (interleukin 1 receptor accessory protein like 1)
- SMN1 (survival of motor neuron 1, telomeric)
- GARS1 (glycyl-tRNA synthetase 1)
- N4BP3 (NEDD4 binding protein 3)
- EPHB1 (EPH receptor B1)
- BCR (BCR activator of RhoGEF and GTPase)
- DRD2 (dopamine receptor D2)
- MAPK8IP1 (mitogen-activated protein kinase 8 interacting protein 1)
- BDNF (brain derived neurotrophic factor)
- PALM (paralemmin)
- GABRA2 (gamma-aminobutyric acid type A receptor subunit alpha2)
- DST (dystonin)
- PRKAA2 (protein kinase AMP-activated catalytic subunit alpha 2)
- CTNNA2 (catenin alpha 2)
- CPT1C (carnitine palmitoyltransferase 1C)
- CORO1A (coronin 1A)
- GAD2 (glutamate decarboxylase 2)
- STX1B (syntaxin 1B)
- KIF21B (kinesin family member 21B)
- AZIN2 (antizyme inhibitor 2)
- UHMK1 (U2AF homology motif kinase 1)
- CADM2 (cell adhesion molecule 2)
- ZPR1 (ZPR1 zinc finger)
- UNC5C (unc-5 netrin receptor C)
- KIF21A (kinesin family member 21A)
- LRRTM1 (leucine rich repeat transmembrane neuronal 1)
- INPP5F (inositol polyphosphate-5-phosphatase F)
- CLCN2 (chloride voltage-gated channel 2)
- SYAP1 (synapse associated protein 1)
- JUP (junction plakoglobin)
- MAPK8IP3 (mitogen-activated protein kinase 8 interacting protein 3)
- ACADM (acyl-CoA dehydrogenase medium chain)
- MYO6 (myosin VI)
- SPAST (spastin)
- OPRK1 (opioid receptor kappa 1)
- CDK5 (cyclin dependent kinase 5)
- NMNAT2 (nicotinamide nucleotide adenylyltransferase 2)
- NTNG2 (netrin G2)
- EPHA4 (EPH receptor A4)
- ROBO3 (roundabout guidance receptor 3)
- CDH2 (cadherin 2)
- PINK1 (PTEN induced kinase 1)
- IRX3 (iroquois homeobox 3)
- LOC723314
- KIF13B (kinesin family member 13B)
- CD2AP (CD2 associated protein)
- ATOH7 (atonal bHLH transcription factor 7)
- EVX1 (even-skipped homeobox 1)
- NEK3 (NIMA related kinase 3)
- AP3D1 (adaptor related protein complex 3 subunit delta 1)
- ARL8A (ADP ribosylation factor like GTPase 8A)
- ATL1 (atlastin GTPase 1)
- MYCBP2 (MYC binding protein 2)
- PRKAA1 (protein kinase AMP-activated catalytic subunit alpha 1)
- SNAP25 (synaptosome associated protein 25)
- DAB2IP (DAB2 interacting protein)
- BCAR1 (BCAR1 scaffold protein, Cas family member)
- SHTN1 (shootin 1)
- SNCA (synuclein alpha)
- TUBB3 (tubulin beta 3 class III)
- DVL1 (dishevelled segment polarity protein 1)

Genes annotated directly: is active in, IBA (73):
- A0A5F7ZJN7
- ACTB (actin beta)
- ACTBL2 (actin beta like 2)
- ACTE1 (actin epsilon 1)
- ACTG1 (actin gamma 1)
- ACTL8 (actin like 8)
- BOC (BOC cell adhesion associated, oncogene regulated)
- BSG (basigin)
- CALCR (calcitonin receptor)
- CAMK2A (calcium/calmodulin dependent protein kinase II alpha)
- CAMK2B (calcium/calmodulin dependent protein kinase II beta)
- CAMK2D (calcium/calmodulin dependent protein kinase II delta)
- CAMK2G (calcium/calmodulin dependent protein kinase II gamma)
- CHL1 (cell adhesion molecule L1 like)
- CHRNA7 (cholinergic receptor nicotinic alpha 7 subunit)
- CIB1 (calcium and integrin binding 1)
- CNTN1 (contactin 1)
- CNTN5 (contactin 5)
- COMT (catechol-O-methyltransferase)
- DCTN1 (dynactin subunit 1)
- DSCAML1 (DS cell adhesion molecule like 1)
- EMB (embigin)
- FEZ1 (fasciculation and elongation protein zeta 1)
- FEZ2 (fasciculation and elongation protein zeta 2)
- HCN2 (hyperpolarization activated cyclic nucleotide gated potassium and sodium channel 2)
- HCN3 (hyperpolarization activated cyclic nucleotide gated potassium channel 3)
- IGF1R (insulin like growth factor 1 receptor)
- INSR (insulin receptor)
- INSRR (insulin receptor related receptor)
- KIF1A (kinesin family member 1A)
- KIF1B (kinesin family member 1B)
- KIF1C (kinesin family member 1C)
- LOC700393 (POTE ankyrin domain family member G)
- LOC705671 (actin, cytoplasmic 1)
- MAP2 (microtubule associated protein 2)
- MAP4 (microtubule associated protein 4)
- MAP6 (microtubule associated protein 6)
- MAPKAPK3 (MAPK activated protein kinase 3)
- MYPN (myopalladin)
- NCAM1 (neural cell adhesion molecule 1)
- NEXN (nexilin F-actin binding protein)
- NPTN (neuroplastin)
- NTRK3 (neurotrophic receptor tyrosine kinase 3)
- PCLO (piccolo presynaptic cytomatrix protein)
- PRPH (peripherin)
- PTK7 (protein tyrosine kinase 7 (inactive))
- RAB3A (RAB3A, member RAS oncogene family)
- RAB5A (RAB5A, member RAS oncogene family)
- RAP1GAP (RAP1 GTPase activating protein)
- RAP1GAP2 (RAP1 GTPase activating protein 2)
- RET (ret proto-oncogene)
- ROBO4 (roundabout guidance receptor 4)
- ROR1 (receptor tyrosine kinase like orphan receptor 1)
- ROR2 (receptor tyrosine kinase like orphan receptor 2)
- SCN2A (sodium voltage-gated channel alpha subunit 2)
- SCN3A (sodium voltage-gated channel alpha subunit 3)
- SCN4A (sodium voltage-gated channel alpha subunit 4)
- SCN5A (sodium voltage-gated channel alpha subunit 5)
- SCN9A (sodium voltage-gated channel alpha subunit 9)
- SEMA3A (semaphorin 3A)
- SLC5A7 (solute carrier family 5 member 7)
- SLC6A2 (solute carrier family 6 member 2)
- SLC8A1 (solute carrier family 8 member A1)
- SLC8A2 (solute carrier family 8 member A2)
- SLC8A3 (solute carrier family 8 member A3)
- SYT11 (synaptotagmin 11)
- SYT13 (synaptotagmin 13)
- SYT2 (synaptotagmin 2)
- SYT4 (synaptotagmin 4)
- SYT5 (synaptotagmin 5)
- SYT7 (synaptotagmin 7)
- SYT8 (synaptotagmin 8)
- UNC80 (unc-80 homolog, NALCN channel complex subunit)

Genes annotated directly: located in, IEA; ISS (4):
- PRSS12 (serine protease 12)
- OPRM1 (opioid receptor mu 1)
- MME (membrane metalloendopeptidase)
- GPER1 (G protein-coupled estrogen receptor 1)

Genes annotated directly: located in, IEA | is active in, IBA (10):
- ADGRL3 (adhesion G protein-coupled receptor L3)
- CD200 (CD200 molecule)
- HTT (huntingtin)
- IGSF9 (immunoglobulin superfamily member 9)
- NEFL (neurofilament light chain)
- NRP1 (neuropilin 1)
- NRP2 (neuropilin 2)
- NTRK1 (neurotrophic receptor tyrosine kinase 1)
- PALLD (palladin, cytoskeletal associated protein)
- SCN8A (sodium voltage-gated channel alpha subunit 8)

Genes annotated directly: is active in, IEA (5):
- NLGN2 (neuroligin 2)
- PLEC (plectin)
- MDGA1 (MAM domain containing glycosylphosphatidylinositol anchor 1)
- BMPR2 (bone morphogenetic protein receptor type 2)
- BORCS5 (BLOC-1 related complex subunit 5)

Genes annotated directly: is active in, IBA | located in, IEA (27):
- SCN10A (sodium voltage-gated channel alpha subunit 10)
- DSCAM (DS cell adhesion molecule)
- NTRK2 (neurotrophic receptor tyrosine kinase 2)
- CNTN2 (contactin 2)
- SSNA1 (SS nuclear autoantigen 1)
- SPG11 (SPG11 vesicle trafficking associated, spatacsin)
- NRCAM (neuronal cell adhesion molecule)
- CCK (cholecystokinin)
- VIM (vimentin)
- NFASC (neurofascin)
- VSTM5 (V-set and transmembrane domain containing 5)
- SYT1 (synaptotagmin 1)
- KCNA4 (potassium voltage-gated channel subfamily A member 4)
- TH (tyrosine hydroxylase)
- SCN11A (sodium voltage-gated channel alpha subunit 11)
- KCNB1 (potassium voltage-gated channel subfamily B member 1)
- BSN (bassoon presynaptic cytomatrix protein)
- KCNA3 (potassium voltage-gated channel subfamily A member 3)
- NEFM (neurofilament medium chain)
- HCN4 (hyperpolarization activated cyclic nucleotide gated potassium channel 4)
- CCSAP (centriole, cilia and spindle associated protein)
- HCN1 (hyperpolarization activated cyclic nucleotide gated potassium channel 1)
- A0A5F7ZAB3
- SCN1A (sodium voltage-gated channel alpha subunit 1)
- NEFH (neurofilament heavy chain)
- SLC6A1 (solute carrier family 6 member 1)
- TMEM108 (transmembrane protein 108)

Further genes annotated to more specific terms (153):
ABITRAM, ACTR10, ANK1, ANK3, AP1S1, AP3B1, AP3B2, APBB1, APP, ARMC10, ARMCX1, ARMCX2, ARMCX3, BLOC1S3, BLOC1S6, C15H9orf78, C1QL1, C9orf72, CALM3, CBARP, CDH8, CDK5R1, CDK5R2, CNTNAP1, CNTNAP2,
COPA, COPG2, CPLX1, CPLX3, CPLX4, CRHR2, CRMP1, CRTAC1, CXADR, CYTH2, DAG1, DAGLA, DBN1, DCTN2, DLG1, DLG2, DLG4, DPYSL3, DTNBP1, DYNC1H1, EEA1, EPS8, ERMN, EXOC3, EXOC4,
EXOC7, EXOC8, FLRT3, FMR1, FRMD7, FSCN1, FSCN3, GHRH, GPM6A, GSK3B, HAPLN2, HSP90AA1, HSP90AB1, IGF2BP1, IGSF3, INPP5J, ITSN1, KCNC1, KCNC2, KCNC3, KCNC4, KCNQ3, KIF3A, KIF5A, KIF5B,
KIF5C, KIFC2, LAMP5, LGI3, LOC703921, LRIG2, LRRC4B, LRRC7, MAP1A, MBP, MGARP, MICAL1, MPP4, MYO9A, MYOC, NAPA, NAPB, NAV1, NCMAP, NDRG2, NFIB, NGEF, NGFR, NMU, NOS1,
NRSN1, NTS, OPHN1, OTX2, PAFAH1B1, PRKCB, PRKCG, PRKCZ, PRNP, PRRT2, RAC3, RASGRF1, ROBO1, ROBO2, RTN4R, SCGN, SEPTIN6, SIRT2, SLC17A7, SLC18A1, SLC18A2, SLC18A3, SLC1A1, SLC30A3, SLC32A1,
SLC4A10, SLC9A6, SNCG, SPOCK1, SPTAN1, SPTBN1, STMN2, SYBU, SYP, TANC1, TENM2, THY1, TLR9, TNN, TOR1A, TPBG, TPX2, TSPOAP1, TUBB4A, UNC13A, UNC13B, UNC13C, USP9X, VAMP2, WHRN,
ZC3H14, ZFYVE27, ZNF804A

Identifier: GO:0030424
Parent terms: is a neuron projection
Child terms with annotated genes: axon hillock (4); C-fiber (2); cerebellar mossy fiber (5); climbing fiber (2); main axon (40); axonal spine (2); hippocampal mossy fiber (4); distal axon (152); axon cytoplasm (28); parallel fiber (1)
